RFX5 (regulatory factor X5) (part 3 of 3)
Homo sapiens, GTRD 20.06

Method: at least one ChIP-seq meta-cluster of the factor in the promoter, -1000 to +100 bp from the transcription start site

Bound genes, continued:
NAA80, ASAH2B, INO80, CYLD, H1-9P, KIAA1143, CAPRIN2, RFX1, ADM, UTP14A, MCM5, NEK9, PEMT, WDCP, ENSG00000244265, DAXX, WTAP, BACE1, LINC01978, H2AZ1, FBRS, ERMP1, GNB1L, DNAJC30, TPRKB,
PPP6R1, SLC25A29, BBS7, WDR35-DT, ENSG00000273062, PTGER4, GNPTAB, TMEM121B, AC006116.9, FAM117B, DNAJC6, STT3A, TOP3B, OXA1L, ECSIT, ENSG00000219993, RN7SL653P, SATB1, ENSG00000264538, SEL1L, ENSG00000225914, MED21, ENSG00000261717, ENSG00000280247, SLC35F6,
AC025287.2, ENSG00000231584, LOC101927572, MAGT1, ESPN, SORBS1, RN7SL736P, RBFA, HIVEP1, MRPL54, C5orf34, POFUT2, MIR3188, RAF1, UNC45A, UBN1, NADK2, MIR150, DYNC2I1, SPAG5, SULF2, PTMA, LBR, LMAN2L, CRAMP1,
RN7SKP11, BLOC1S5, ABCA15P, MIR4482, BIRC2, LOC100419318, TP53BP1, RNF115, MCM2, COPS9, VPS28, EIF3H, TBC1D9, AC069185.1, RPL36A, SPAG4, DNASE1L1, H2AC4, PNPT1, POP4, GNA12, ZNF805, LINC02763, SMARCD2, TAX1BP1-AS1,
GID4, ENSG00000266955, AC012313.9, RNPS1, AGPAT1, MOCS3, AC090241.3, ENSG00000183514, MIR5188, MED7, BNIP1, CAT, RPL36, F11R, KEAP1, MIR1293, CHTOP, NFATC2IP, PABIR3, GTF2B, MUL1, TRAPPC6B, BNIP2, SLC22A4, AP000864.1,
CCDC32, MROH1, MARCOL, POMT2, DUS1L, PYM1, ENSG00000250061, NFKBIB, NEK2, YWHAQ, LINC01275, IMPDH2, EEF1AKMT3, MYH14, COX19, SEC62, FNDC3B, TNS2-AS1, CCDC34, NEDD1, NUFIP1, GLS2, TPP2, EDC3, CCDC13,
PRKCE, LCMT1, TEPSIN, GLYR1, MEN1, CAMTA1, NPHP3-ACAD11, NPHP4, RNY3, RIF1, EAPP, ZNF680, TRIM25, RAET1G, SMARCAD1-DT, HLA-J, SH2B1, DUSP16, MBOAT7, WNK1, SLC24A1, PPP2R3B, ABT1, C14orf119, TTC39C,
ITSN1, ATF7IP2, CEBPA-DT, RRS1, RNVU1-6, MTND2P40, ARHGDIA, SARNP, CSNK2A2, ENSG00000237436, FAM227B, SNORD45C, CPE, MGRN1, POLG-DT, NOL8, LINC03033, ARHGAP26, ENSG00000279362, ITK, LYPLA2, INSIG1, RPL38, WDR43, MAP4K5,
CYP2R1, HIPK1, TTC9C, NFIC, RAB21, PNN, AC124276.1, EPB41L4A, LIMA1, ARL15, THUMPD1, AC087623.3, RGS9, CSMD3, SLF2, NFE2L2, RBBP4, DPP3, AL161640.1, C4orf46, MIR378D2HG, DRG2, ERBB2, TOB1-AS1, H2BC3,
AC068675.1, FAM194C, HSPG2, ARHGEF7, BPNT1, GTF2IP12, TIPRL, ENSG00000279306, RAB25, CDK19, SYNE2, ENSG00000226968, TM9SF4, TRMT6, AL691482.3, KRTCAP2, CTNS, MAF, PTAR1, USP8, ARID2, RNF141, SLC25A6, TRPS1, FANCB,
ENSG00000268790, AC010504.1, AP1G2, BAZ2A, OSTC, LIN52, HCG18, RNU6-1299P, MARK3, RTL10, ZNF446, MPZL3, SLC35F5, NF1, JAM3, ARSK, GFM1, ENSG00000273269, KLF11, PDE4A, HOXA6, LOC100507336, L3MBTL1, TZMP1, ASF1B,
CSK, AC027307.1, STRADA, AC091965.1, NAA50, SSR4, NELFB, ENSG00000276678, DCP1B, ERI2, NOL12, PLAC1, ARHGEF2, RTN3, LRRC40, CNTD1, SRGAP2C, KCNK1, ENKUR, AC090607.5, ATXN7L3, PSMD3, NANS, NSL1, NCK1,
ENSG00000225969, ENSG00000105793, AC008750.5, ATP2B1, RPL32P3, PPP1R11, AC004825.2, ILF2, FAM149B1, UTRN, SKIC2, ENSG00000254791, SLC43A2, CCP110, RAB7A, RAB5B, ATRAID, PSMD9, RNU6-593P, ENSG00000262587, FKBP1A, ZNF438, CCDC38, STK40, WASHC3,
TACR1, ZNF791, VPS18, PPP1R13B-DT, TRAF7, JADE2, TRIM34, MIR4515, PIGF, EPGN, AHRR, FIBP, AC254633.1, SERPINB8, ZFP42, SETD3, ATG16L1, PIP4P1, AL031848.1, TULP3, KIAA0586, RBMX, TFR2, ENSG00000272172, CHGB,
COQ5, FAM50B, AEBP2, GDPD5, RABGAP1, METAP1, EMG1, ANKRD54, LZTS2, BRD3OS, ELL3, TMEM190, APC, PCDHB14, ENSG00000280571, GATA4, SLC2A1, LARGE1-AS1, PRKRA, BAP1, DGUOK, ITFG2, ENSG00000263884, NFS1, B3GALT6,
WDR59, ENSG00000259333, ENSG00000254456, PACC1, LOC101928893, MSRB1, WDR33, HEXIM1, DMAC2L, THUMPD3-AS1, GPRC5D-AS1, TVP23B, TXNRD1, LRIG1, DDX19A, COPS7A, NHSL1, NECTIN2, AC133552.5, BCL9, PDCD2, ARHGAP9, PPP2CB, AC018653.3, ENSG00000280440,
ZNF100, DNAAF4-CCPG1, METTL15, LINC01409, ENSG00000260209, MNAT1, H3-3B, MALRD1, SNRPG, MIR301B, ENSG00000228065, NKAP, TCF19, CTH, SSTR3, SAMD4B, TRIP4, PCSK7, USP1, LRRC14, ATPAF2, TXNDC11, TBX6, PLEKHG2, LOC105371430,
CFDP1, IPO11, IQCB1, ENTPD1-AS1, LDAH, C1orf21, ZNF776, TESMIN, PPM1K-DT, ZSCAN30, UBE3D, RMND5A, ENSG00000274798, USF1, HEATR5A, LOC124909383, ITGBL1, TRIM5, ENSG00000258790, RAB14, AP4M1, DDX51, TMEM135, SULT2B1, TOMM20,
DHX34, WIPI1, ENSG00000279613, NRDC, ENSG00000271495, UNC5A, TM9SF1, ZDHHC18, DPH2, IRX3, NBPF25P, RHCE, SHROOM3, RORC, EPCAM, CLBA1, UBQLN1-AS1, WARS2-AS1, SLC16A3, ENSG00000230658, CCDC9, PSMA3, MFAP1, SNHG12, TRAF4,
SMARCAD1, QKI, MAPK9, LOC124902453, ICAM3, PPFIA3, DELE1, NANOS1, CCNG2, HRH1, FADS1, LOC100132659, NUP62CL, SSU72, KHNYN, KCNIP2-AS1, ATL1, ZNF230-DT, AF111167.1, FOSL2, ACSS2, ENSG00000260219, BTN3A2, RNY1, SLC25A44,
ENSG00000224758, ZNF823, TXNIP, MPV17L2, AC008572.1, TAT, OTUD6B, LRRC57, PSMG1, LIFR, DDIT4, ENSG00000279886, ZPLD2P, PTCD2, AP3D1, PSMB8, RNF187, HSDL2, PHKA1, GZF1, CDKN3, SERTAD1, ENSG00000259474, PCK2, DIP2B,
TSTD2, LINC02015, AL356740.3, PDRG1, MED13, RSPH1, TRAPPC13, CYB5D1, CDKL5, ALDH6A1, SCRN2, PPA1, CKLF-CMTM1, ISL2, RPL22L1, CUTALP, ACTB, ENSG00000255390, ATF1, TRADD, ZNF20, RASSF7, AL161756.1, RFC2, RNU6-316P,
ENSG00000262660, SULT1C4, ZFYVE26, SUV39H2, BCL2L11, AC008056.1, AC100791.1, AL359878.1, CIAO2A, SECISBP2, PTGS2, AC099684.3, PANK1, EHBP1, ZNF695, DCPS, SERP1, CCDC85C, ORC6, DEGS1, ANKRD24, ILRUN-AS1, OMA1, DGAT1, ENSG00000242337,
TGIF1, FRG1HP, ENSG00000223734, ENSG00000257649, MAGI3, RN7SK, ENSG00000268889, MAPK1, ZFYVE21, INCENP, LYPLA1, ENSG00000223797, GSK3B, PWP1, H2AC13, GRID1-AS2, SRSF11, H2BC14, ARL6IP5, KIFAP3, KIF20A, NR1D2, TOM1L2, ENSG00000276109, CRIP2,
HNRNPA1, ACSL5, CSNK1G1, LARP7, DTYMK, TUBE1, CCT6P1, PCGF3-AS1, PSKH2, BRI3, ATG12, COX16, LINC01144, OXSR1, VCL, ZNF713, PACSIN3, ZNF276, RNU6-800P, ANXA11, SKA2, FER1L5, C6orf62, P4HB, ENSG00000253669,
LINC01091, ENSG00000259003, AP1AR, SGMS1, ENSG00000223503, NUAK2, MIR4448, FZD5, KIFBP, TIMM17A, ABCA2, PREX1, ZNF830, MARCHF10, ZNF878, ENSG00000259788, GLRX5, RPSAP31, AL732314.6, COG8, NR5A2, PSMD2, TMEM105, ALYREF, ENSG00000259316,
HYAL3, ENSG00000244167, PITHD1, UBR1, PTK2B, ABCD3, CREB3L4, DYRK4, ENSG00000225336, TLCD4, NCSTN, ENSG00000250362, ENSG00000250115, SEC61A2, HDAC6, PIGS, BET1, SNAI2, TDRD10, MIMS1, CCDC144CP, MR1, POLR1A, ZNF675, ELF1,
ZMYND10, NUDC, CXorf38, MANBAL, LAPTM4B, ZZEF1, KIAA0319, PPP2R5B, TMEM248, REL, SLC2A4, MPND, PLXNB1, TRIP11, B3GALT9, RAD23A, ETV4, NCLN, ANGEL1, CC2D1A, MAPKAPK5-AS1, BMPER, TLR5, MOB4, AC245052.1,
TREX1, NRSN2-AS1, PSME2, THOC5, C12orf56, ENSG00000268364, SMIM29, GPR146, KIDINS220, DESI1, FAM86C2P, AC068418.1, RMP24, CES3, HNRNPF, ENSG00000267144, KNSTRN, AC129492.2, ENTR1, ECI2-DT, ENSG00000282278, CIRBP, FBXO24, ENSG00000277966, PURA,
ENSG00000258924, MTMR12, RN7SL832P, RNF111, ARFGAP1, MED20, TMA16, TRAV13-1, CDC73, GZMK, PPP1R12A, SCNN1A, ARRDC3, GK5, CCNK, LRIF1, GATA3-AS1, MRPL49, PITPNM3, TCAM1P, MIR200CHG, ZNF687, JUNB, PSMG2, ENSG00000260285,
AKT1S1, ARID1B, IMP3, ABCB1, PTPN18, EDN1, CLK3, KLHL20, ENSG00000181135, NRXN2, ZMPSTE24, NOL10, AMBP, MRPS18C, PNRC1, ZBTB48, VAV2, TMEM102, NKPD1, RPL9, RNU6-1, GCSH, MAP2K3, GNAL, MED29,
LINC00513, SRSF5, SBDSP1, BAHCC1, BTF3L4, PALLD, POLR2K, ANAPC2, NCBP2AS2, TMTC3, KDM4C, CLINT1, HIKESHI, PRDX1, TLL2, PPP1R15A, PKP4, MSX2, ENSG00000176700, SLC19A3, ANXA2R, ATR, WDR70, RPL22, TMEM167B,
BLZF1, ATP13A4, DNTTIP1, SERPINB7, ENSG00000213204, PTPRF, SOX12, ANKS3, ENSG00000233975, MRPL37, RNASET2, MATR3, DNAJB4, DAG1, ENSG00000234041, MON1B, STT3B, HEXD, AATF, MAN1B1, SLC10A3, LMAN1L, ATL2, ENSG00000254699, PPP1R37,
LRCH4, LOC100130612, HAUS2, LINC01979, ZFP90, AC110285.6, PPM1J, TMEM259, SNX9, PEDS1-UBE2V1, H2BC12, NR1D1, ENSG00000244301, SLC2A8, ENSG00000228201, TXNL4B, ENSG00000228175, PPP2R5E, AC020978.4, E2F6, EFCAB11, SF3B5, PLPP1, DDX19A-DT, AFAP1,
PKIB, LINC02569, ENSG00000258674, CALR3, ENSG00000231747, AL132857.1, LAMTOR5-AS1, CDK6, KLC1, PFKFB3, AP000936.1, PRXL2A, TENT2, SMG5, IGFBP3, IRF2BP2, CCND1, WDR36, EPS8, MCCC2, DLG5, MIR4638, TP53RK, LINC02730, WDR24,
ENSG00000258503, LENG8, ZNF383, PPM1G, LOC124901405, MYBL2, HIP1R, ACAT2, CHIC2, BOLA1, OVCA2, AQP3, SHCBP1, C10orf88, LRRC37B, AKIRIN1, MAPK14, HMGCR, FAM174B, ZNF175, LINC00667, CHD1L, MSANTD2, AL627171.1, ENSG00000245750,
ENSG00000229766, CREB3, PTP4A2, APIP, BRCA1, PGLS, RNF122, LOC124903956, DBI, USP3-AS1, PTPN6, DHCR24, NXPH4, AC104123.1, STK17B, FOXP2, CLDN11, BTN2A1, NFYB, PTRH1, ENSG00000256028, AGO2, RNU11, PPP1R21, XRCC6,
S100A1, ATP6V1D, AL139288.1, ZNF594, SCAMP3, USP49, SBNO1, ENSG00000279257, NR2F1, BLCAP, RGL2, AC105137.2, ENSG00000224093, MBLAC2, ENSG00000233352, ABHD16A, PAX9, AGA, WDHD1, SLC9B2, NOP56, RAB11A, RASGRP2, IQCC, PTK7,
THSD4, TPM4, IER5, BLVRB, CNNM2, TSPAN6, C17orf100, CDV3, FEM1B, ENSG00000203497, TRAK1, WIPF2, ATF6, AIMP2, TNFRSF8, PPFIBP1, H2AX, DOP1A, ENSG00000267905, MRPL32, LGR4, SINHCAF, ENSG00000240050, PCCA, WDR62,
CDK9, SNAP47, C9, OSCP1, LINC01630, RHOBTB3, UTP11, ERP44, CEMP1, LOC105372988, TMEM69, TIMM29, ATAD3A, BMS1P4-AGAP5, CCDC77, ZCCHC2, EEIG2, PARS2, DTD2, TMX2-CTNND1, NID2, UMAD1, UBXN6, GRPEL1, LOC101927413,
ENDOV, FBXO25, ENSG00000260778, COMMD1, SEC24C, AC104389.5, PSMF1, ZNF195, PPP1CA, SSBP2, PHOSPHO2, VASP, AL590666.1, NFE2L1, PPCDC, UQCRC1, CPNE4, TNRC18, CHCHD10, TMEM52B, MTRR, KCTD14, SOWAHC, FAAP24, PIN1,
HTR3A, GTF2IRD1P1, SNORA26, ZNF101, SPATA41, SUGT1-DT, SPRED2, MYL5, WASL-DT, YME1L1, ENSG00000281501, TMEM8B, ZBTB9, AC068831.6, ERBB3, PPIA, CCNG1, PTEN, TRDV1, RECQL5, LCN10, TBCCD1, ALG10, AL391262.1, CEP83,
SCARNA2, RPL23A, SACM1L, ZNF561-AS1, SAMD4A, ENSG00000215878, RPP14, LRRC51, C6orf52, CENPI, NUP205, PRTG, HAVCR1, NPW, ENSG00000272869, ATP2C1, B4GALNT1, DYRK2, STARD4, PABPC1, ARRDC3-AS1, YWHAZ, FKBP3, PCLAF, ZNF668,
STK16, CBLB, STAU1, NDUFS2, GLRX3, PBRM1, MNMIP1, CDK2AP1, CYP3A43, GPSM3, GSDMB, FAM185A, PRELID3A, AP001269.4, EOLA2, ENSG00000220378, FANCA, AARSD1, ARHGAP40, ATXN2L, CTTNBP2NL, ENSG00000234678, ROBO1, DNAAF3, RALB,
KBTBD8, L2HGDH, TCF7L2, MAPKAPK3, ZNF230, ZNF598, MAGOH, NT5C3A, ENSG00000256100, VPS33B, GTF2A2, HOXC-AS1, ANKZF1, EFR3A, SWI5, CCDC88A, PRPS1, CCDC157, CTU2, DHX8, ENSG00000238066, KPNA4, ZNF500, FMO5, AC040170.1,
COX7B, SLC30A6-DT, PRAME, NOG, YWHAG, ARMC5, H2AC10P, COPZ1, ENSG00000259467, RBM10, EIF1AD, BTN2A2, PMM1, CTB-30L5.1, ENY2, ENSG00000227864, MRPL35, ATOSB, SND1, ABL2, LOC101929657, ENSG00000267733, LINC02901, VAV3, VPS37A,
FDXACB1, ABCG1, LINC02889, PRCC, MICAL2, CELSR3, FANK1, RN7SL1, MIR194-1, IP6K1, NDE1, DEPTOR, AGPAT5, GRWD1, LRIG2-DT, GAS5, RPP25L, GALT, MTHFD1L, VWA8, RAD23B, PRDM1, TAF2, ERRFI1, IRF2,
GCLC, SEZ6L, ZNF837, AC010198.1, ZDHHC12, MID1, ACAA1, GATAD1, MIR1250, LINC02026, SAR1A, LRRC8E, VWA5B2, TENT5B, ANKRD1, INTS6, ADNP, MCM7, CRK, GDF9, ADPRHL1, DCAF4, ENSG00000235354, KCTD20, RPL13A,
ENSG00000228242, VAT1, ENOSF1, ARRDC2, ALCAM, TIMM10B, RNF166, TMEM175, RUVBL2, HAPSTR1, CHEK2, MIR9-1HG, VXN, AC087289.2, IGFL4, ENSG00000230530, DUSP12, ZNF593, CASC11, HIRIP3, RIMOC1, MTMR10, PCAT7, CFL1, RAB4B,
VPS39, GCN1, DLG3, CLIC1, DNAJA2-DT, NOTCH1, TRAF2, ZNF35, SNHG16, PSMD14-DT, CPAMD8, CCDC12, ADPRS, ZNF581, PHIP, ERICH1, GLA, ENSG00000262099, DPH7, ENSG00000274934, ARHGEF12, AL645941.1, ETFB, AC135178.4, GUSB,
TEX26-AS2, NDUFB5, ENSG00000261002, YPEL5, OXR1, MUCL1, SLC25A33, POLR3K, ENSG00000245552, LOC122526780, PQBP1, ZNF56P, ARL8B, TVP23C-CDRT4, ENSG00000267120, PPOX, ENSG00000236200, MFGE8, FADS3, MTFR2, HSPA14, HSPA1B, LPIN2, EPHA7, SLC5A6,
LENG8-AS1, PLEKHH3, LEPROTL1, RBM18, MAP3K9, AC083880.1, LSM11, KYAT1, SLC27A1, SYCE3, ENSG00000253677, PBX1, KAT7, ZNF672, MZT2B, LMTK2, VNN1, ABCF2, HMGCS1, AP3S2, CNOT3, TRMT10A, ENSG00000270299, OTUB2, GTF2H4,
ENSG00000249673, GSTO2, DDX18, TTLL4, AL592164.1, LMBR1L, ENSG00000258982, MTX2, PHF1, RIDA, NACAD, CSDE1, BRI3BP, ZFTRAF1, SEPTIN1, PIKFYVE, UBE2T, LAS1L, CCDC33, FBXL19, HACE1, ENSG00000251298, BABAM1, RAB8B, C2CD5,
BCLAF1, MVK, UQCC6, RHBDD2, GET3, OLFM1, MBIP, C16orf86, LAMTOR5, MYBL1, RAD51B, ENSG00000214439, DAPK3, SLC39A6, H2AJ, RBKS, AC106037.3, LDB1, ATG4B, ENSG00000204709, KLHDC3, MRPS22, ANAPC5, RLF, AC009309.1,
INAFM1, MAN1A2, NSDHL, ETV3, DDX19B, PPIL3, HERPUD2-AS1, ENSG00000260608, C1orf53, ALG11, GTF3C3, MYEOV, GPNMB, YIPF4, MSGN1, SAMD11, ENSG00000224086, RNASE4, PRDM2, ENSG00000231170, NEK4, THAP1, RILP, ING2-DT, TIGAR,
ENSG00000251537, TMEM80, NEDD8-MDP1, NRGN, FBXO22, RETREG1-AS1, PUS7L, NR2F2, TNPO1, TEX13A, E2F4, WWP1, PHKA2, MFF, TMBIM1, TIMM44, UBL5, ENSG00000268061, ENSG00000234811, SYNPO, VCP, ZSCAN29, PEX6, SLC25A1, LRRC8B,
RDH10-AS1, MLH1, PTGES3, DCDC2, TEAD3, SLC67A1, IFTAP, SGK1, EPN1, FAM43A, RPS18, KDM1B, ENSG00000277072, PABPC4, AL023881.1, POLQ, RAET1E, SLC35A4, AC005332.4, ALG1, TOB2, FCHO2, FBXL12, PRRT2, PEX12,
C5orf15, IFNAR1, SLC25A35, EXD2, UBR5, INSL6, TMEM237, ENSG00000256632, SMAD6, NDUFB11, C4orf54, AC074050.2, CISH, DUSP19, NOM1, WDR73, PRPF4, AL445490.1, GLUL, ZNF365, TEX2, KDSR, SLC16A1, TARS1, RPL8,
SZRD1, NHP2, CT62, LARS1, LOC124905134, MAPK10, TSR2, ADISSP, TNFAIP6, CSNK1G3, AURKA, EAF2, IBTK, MCFD2, H3C13, PABPN1, TRIM26, THAP5, GNB2, LRATD2, ZNF133, ARPC5L, H4C16, ZSCAN2, FLJ30679,
BAK1, DAW1, POGK, FBXO16, SUOX, BRAF, NUBP1, SERINC3, HJURP, TUFM, A2M-AS1, LGALSL, ZNF138, ZBTB43, HCG9, MTOR, GDE1, TAP2, GATA6-AS1, NECAB3, RACGAP1, RPLP0, XYLT2, UNC5CL, TRIM65,
CERT1, ATF6B, SH3GL3, PDE4C, TFCP2, STX16, PAXBP1, TCERG1, HCG27, KIF16B, EIF3D, COL12A1, ZNF7, PHLPP1, DGKA, PHC1, SLC29A3, DENND2B, CCDC159, GLUD1P2, ENSG00000238344, ZNF92, CEP290, TMX4, GMPS,
KRR1, BOLA3, ENSG00000188002, ENSG00000260806, JPH4, MGC27382, AC105020.6, MIR7845, TOR2A, VRTN, ENSG00000269145, PAF1, CLUH, THBS2, LINC02747, ELMOD2, AC090360.1, ZSCAN25, ENSG00000258655, SULT1A1, GMDS-DT, HMG20A, CHCT1, INCA1, WDR45B,
ALMS1, DLST, PIBF1, NPC2, ZMIZ1, ENSG00000242911, APOC1P1, LOC105372430, RERG-AS1, EMP2, ANKRD28, COX20, CLIP4, CARNMT1, GBX1, MIR4428, MROH8, LINC02633, C22orf46P, ENSG00000255439, USP2-AS1, AC073896.4, VAPB, TRMT112, TPM3,
AL359636.1, SON, CLSTN3, PDE4D, STAM2, EPHB4, PSTK, STN1, VCPKMT, CATSPER2P1, FKBP15, SLC9A1, AC087752.3, ADGRF4, PMPCA, USPL1, ZNRF2, ACTG1P25, MIR193BHG, PIPOX, EMC2, PLAC8, DIS3L2, CCDC163, TOR1AIP1,
ENSG00000261886, AGO1, ISOC2, DCAF1, DNAAF10, MT2A, UBXN11, GHITM, TTC7B, POLD3, CTDP1, PDZD11, LZIC, RNFT2, CACNB3, ENSG00000235669, LINC02739, PHETA1, STEEP1, RRM1, KLHL11, EXOC4, S100A2, RNU4-40P, AC005759.1,
KPTN, PUM1, PHYHIP, EBPL, DENND4C, CCN1, PRPSAP1, EFNA3, SLC25A36, MRPL9, ENSG00000280303, ENSG00000238266, RNF40, TRIOBP, SC5D, TREM1, AP1M2, SLC33A1, CRYBG2, TMEM9B, UMPS, LINC00665, RPS6KA2-IT1, TMEM42, TUT7,
PVT1, TMEM9, GOLPH3, CHMP1B, CHSY1, TFEB, ENSG00000223458, LINC02366, ENSG00000256407, FAF2, PAN2, POLR3F, THOC1, MRPL21, MORC2, PDCD10, MRS2, CES2, BASP1, NDST4, GLTC1, TBC1D9-AS1, ENSG00000275406, MOSPD3, AC010761.6,
MIGA1, ETV5, CKS2, ZXDB, STK4, OSBPL11, HECTD3, RNASEH1-DT, ANO10, CDR2-DT, FBXO45, SDCBP2, RN7SL738P, ZNF112, NR1H2, U2SURP-AS1, ULK4, TMTC1, ISCU, CGGBP1, DRC9, NDUFB6, DIS3, UBA52, CD72,
MICB, BORA, ZNF280D, MAN1B1-DT, SFR1, GPATCH2, MYO10, VPS26BP1, ABCE1, SOX6, CIDECP1, RBMS3, ELP5, KIF23-AS1, TNFRSF10B, AP001496.2, KLRC2, TP53INP1, UQCRH, RBBP6, ENSG00000247699, RRN3, HABP4, BCAS2, C5orf52,
ZFP36L2, VPS41, HNRNPA2B1, ZNF148, COPS8, TM4SF1, ILF3-DT, REG4, TTC23, ESYT1, IDH1-AS1, LOC100128362, ATF7-NPFF, TMEM198B, HM13, RNPEP, KATNBL1, NDUFS5, RNU6-951P, RPL31, ENSG00000271099, ENSG00000279029, NCAPD3, AC007991.3, PDS5B,
CDC45, KMT2C, LINC01629, AL138966.2, CKS1B, IER3, CTNNA3, CACNA2D4, EPCIP-AS1, LINC01433, ZNF526, SPTLC2, ENSG00000279243, ENSG00000266527, MIR4276, PLAC9, H2AZ2-DT, POP7, HPS4, XPO1, STARD3NL, PSKH1, SDC2, ZNF254, HECA,
MARCKS, POC5, RIC8A, ENSG00000270673, TBPL1, ADGRA1, TMEM167A, ZFAT, NARF-AS2, ENSG00000260404, ZNF862, FASTK, RTP2, AC009720.1, CA13, ENSG00000255139, TJP1, AC099066.1, AARS2, REPS2, OPA3, ORMDL3, GPR137B, AC090826.2, PPP2R1B,
CDRT4, CCDC171, MCM3, NIF3L1, AC012307.1, KPNA2, ENSG00000280187, TGFB3, MCCC1, MAP4K3-DT, AMN1-AS1, ENSG00000273571, ENSG00000264772, CTSH, ENSG00000278952, TMX2, POLI, CANT1, DNMT1, SMAD5, LINC02352, DLX2-DT, ZSWIM9, NUDT18, TPGS1,
ENSG00000263370, ENSG00000196826, MYCBP2, CCDC186, RNA5SP21, RPS8, IPO7, XRN2, PIK3IP1, ARF6, MAN2C1, BCL2L13, ENSG00000214796, ENSG00000215447, DENND4B, SF3A3, RNF13, ENSG00000277524, SIX5, SCFD2, YY1, AC012615.4, TMEM18, ADCY7, ZNF490,
ENSG00000271849, PSCA, ERCC4, CREG1, MIR3913-1, PSMC3, TMCC2, PTK6, GAK, MIR548AQ, AC068724.1, ENSG00000250770, NRAV, TMEM203, SHISA5, PANK3, RCC1L, FBXW7, CPEB3, MIR3178, ENSG00000167774, CLSPN, YKT6, AC243571.2, ENSG00000184220,
PTPN21, YTHDF3, PKNOX1, PIGB, PRMT1, LOC124904686, ENSG00000280671, IRAK4, AC015726.1, APBA3, S100A13, FABP5P3, IKBKG, PSMA2P3, SKA1, PAFAH1B3, ZNF329, PPP5D1P, TRNT1, MEST, FAM221B, SRM, OTUD4, C9orf72, DYRK1A,
SNHG15, SLC31A1, ENSG00000231154, LOC124900470, UPF3B, EXOSC1, NEDD8, C11orf65, CCDC169-SOHLH2, MXI1, ENSG00000254929, ITPRID1, DNAJC10, ZNF524, ENSG00000225880, SAR1B, FBXO5, PGLS-DT, DNAJC27-AS1, RFT1, ENSG00000241146, ZNF439, JARID2-AS1, BPHL, FAM204A,
MTURN, AC245014.1, SPATS2, ENSG00000279584, FZD8, CYB5R4, ENSG00000273674, MAPK3, E4F1, PIMREG, RPS15A, OSBPL10, SMIM14-DT, ZNF225-AS1, H3C7, STIMATE, ENSG00000259700, NREP, BAX, ARL4A, TRIM14, H3C9P, ZNF185, REEP6, ENSG00000239969,
SNX11, ALDH1B1, NCKAP5L, USP43, NABP1, CFAP184, ZNF367, PRKAR2A, HYCC2, CIAO2B, LOC100996660, RGL1, ENSG00000258404, FDPS, TTC21A, AF129408.1, TRA2A, MPHOSPH9, RER1, UBOX5, LOC100652758, SMCHD1, TRAV13-2, ENSG00000234816, SPHK2,
XRRA1, ALKBH7, CDH22, XRCC3, GOLIM4, ENSG00000239899, SLC38A10, L3MBTL2, MCOLN1, GSDMC, OAZ1, ANK3, SERTAD2, XXYLT1, C15orf61, BAZ1A, TBC1D17, MIR5197, ZNF764, ENSG00000224786, HCG15, UNC5B, INTS1, EXD3, CDC42,
NR1H4, CDK20, ZNF691-DT, ST3GAL4, ZNF431, PTPN1, C1D, POLL, MIR191, AIG1, ENSG00000158747, THBS3-AS1, ZNF271P, PGBD4, USP14, MRPL39, OLMALINC, ATN1, PLCXD1, NT5E, ENSG00000274605, ENSG00000273049, EPM2A-DT, NSUN5, ENSG00000258728,
SLC41A2, AL139246.4, GPI, ENSG00000259054, MRPL58, ZNF576, ENSG00000259354, PEF1, SOX2, CRELD1, MLEC, SASS6, TAF8, SNRPF, H2BC21, RPS17, AC093249.2, STT3A-AS1, STAG3L1, DENND3, GANAB, EIF2S2, CETN3-AS1, ANAPC11, ENSG00000259060,
CCS, ENSG00000283580, ATXN3, DNAJB1, NTRAS, ACTR1B, MAIP1, SPAG9, ELK1, ALKBH5, SPAST, APBB3, ZFPL1, MAT2A, ACRBP, DUSP8, SCLY, SPRTN, SNAPC4, MRPL19, MIR6853, LDHD, ENSG00000214900, NELFA, LSM8,
NAIF1, EXOSC9, BAIAP3, NME9, NECAP2, WDR25, MRPL47, CEP131, ENSG00000228274, ENSG00000280046, CSF2RA, ZNF589, CEP192, ENDOG, ENSG00000235084, ZNF784, SLC30A1, ZNF324, ENSG00000272994, ISG15, LINC03065, SHMT1, SNHG5, INTS12, MYB,
EIF4A1, FOXJ1, MTF1, COX6A1, IL13RA2, PSMD4, COPE, FPGS, DTWD2, CCDC91, GPR108, DERL1, CCL15, IFT54, HSPB6, FASTKD1, ENSG00000133961, RPL26L1, NDUFV2, NAA20, RDH11, PTPRCAP, DNAH2, ENSG00000248503, FBXW5,
LPXN, SNRPC, AL451085.1, PTPA, EDF1, CEP19, LOC124900554, ENSG00000279320, AC005256.1, TCIM, AL354892.1, LTK, AC011498.1, FANCI, MSH5-SAPCD1, AC067930.1, CPSF7, SLC1A5, ARHGAP19, FRA10AC1, CHKA, KIF18A, PPP6R3, LOC124902860, ENSG00000251131,
POGZ, ENSG00000237301, SDHAF1, MED31, IGLV1-51, HSPA4L, BDP1, SNRPD1, ENSG00000228432, POLR3B, TYSND1, YPEL2, DCTN1, CEBPD, PPAN-P2RY11, MIR449C, ARHGEF37, ANKRD39, H3C6, FAM111A, ENSG00000267335, ENSG00000269460, PIP5KL1, ENSG00000196605, TTC5,
AC012065.1, ANKRD13A, SLC20A1, NRG1, TMTC2, NSMF, SMPD4, PRRC2A, AP003419.3, RAB26, TUSC2, ENSG00000236318, MAFB, FABP5P5, H4C4, LITAF, DTWD1, ALKBH6, HSPH1, RNF169, REXO4, NDEL1, MAP3K7, APTX, CCNE2,
PEX11B, H4C5, LINC02987, TRMT5, ZBTB40, UBL7, NPRL2, H2BC15, HDAC1, CPSF4L, SRRM3, CENPM, LOC101927143, IGFLR1, FAM156A, FLVCR1, INPP5A, NGEF, ADGRL1-AS1, RN7SL444P, PPIL4, ZNF341, ENSG00000261242, RNF139-DT, ENSG00000232202,
RP2, PIGK, MRPS31P5, WDR11, DENR, DHX40, KMT5A, KAT6B, VWA7, CFAP20, CCDC191, NDRG4, EXOC2, EMC9, LEMD2, COL27A1, TFAM, GLCCI1, AL122125.1, SRA1, LINC01716, SNRNP48, MLXIP, LCORL, TMEM143,
SNAP23, HIST1H3C, LINC00957, RBM8A, ENSG00000255236, ENSG00000225760, GCC1, ENSG00000253552, LRRC1, CNIH2, TRAJ2, SNX19, C16orf95, FAM8A1, LINC03100, C19orf38, MPHOSPH10, KANSL3, VEPH1, MAFG, MMUT, AC142472.1, STMP1, KRT80, TRAV20,
SP4, C1QTNF1, ZNF70, HSD11B1L, PIH1D1, ZNF511-PRAP1, AC092811.1, CCDC28A-AS1, TMEM120B, ENSG00000130703, CFAP251, UTP4, AL031665.2, SMPD1, FBXO28, HMOX2, ENSG00000227671, FAM162A, HTR5A, MSMO1, FAM217B, AC009509.2, AC008403.3, SNAI1, RPL18A,
DNAAF5, TAP1, GPBP1L1, ENSG00000254732, GFER, INTS4, THAP9-AS1, LINC02823, KANTR, LINC00662, TIMM17B, FRMD3, ENSG00000230910, TMC8, HSD17B7P2, MIR626, PCDHA8, MORN4, DNAAF4, GMPR2, NR3C2, TTF1, SPAG16, RRS1-DT, CEP112,
RNF220, RCN2, BNIP3L, WBP1, GPALPP1, CYB5B, VPS72, ENSG00000219491, MIR3181, MIR6068, DZIP1, BIN3, NMI, SCAF11, AC243965.2, GALK2, SRCIN1, DDX11-AS1, SH3RF2, BRD2, ACOT9, SLC30A6, MFN1, AL355075.4, AIFM1,
CTDSP1, ENSG00000244036, ZNF789, USE1, TTC39B, LOC105371062, MAP3K12, ZNF433-AS1, TRIM23, NPAS4, RAET1E-AS1, TRMT61A, DUSP1, BAD, TMEM50B, RANGAP1, FXN, MIR6790, LMTK3, TSLIG3B, TMEM170B, RBL2, RPS21-DT, SHKBP1, H2AC15,
TPR, GABARAPL1, ZNF555, SPG11, RALGPS1, FLOT1, NDUFV3, LINC02522, PNPLA2, STAM-DT, AC108134.2, AFMID, AC100835.1, XDH, H2BC18, ACE, HSPA1A, DORIP1, DPAGT1, CLPB, JSRP1, MIS12, GTF2F1, UBE2E3, STAT2,
Z99774.1, BBS10, TPM1, CNTROB, ECI2, RHOC, ENSG00000215154, RNF139, AC004908.2, CHD6, ENSG00000250938, DAB2, METTL21A, PRMT9, UBR4, LINC00652, RANBP1, H2AC25, AC005696.1, TDP1, AC092279.1, CLUHP3, TAB3, CEP104, SNRPB,
GPAM, GABRE, B9D1, OSBPL1A, KCTD2, CBX8, TTC7A, HRCT1, UVSSA, SMC3, ERAP1, TJP3, TDRD7, DNAJC3, DCUN1D5, ENSG00000280177, SCUBE2, MIR5695, ENSG00000218976, RBM22, ENSG00000254692, CSGALNACT1-AS1, ENSG00000239332, TSC22D2, NOL9,
MAPK8IP3, DDX52, IQSEC1, PNPO, BCKDK, SUMO2, TSPAN13, HSPA13, CHCHD3, C5AR1, SERTAD3, AL158152.2, SNORD118, FAM161A, TRAV41, SLC49A4, TMEM242, NDUFA13, NDUFAF6, PTGES2-DT, H2BC11, TMED1, RO60, SNAPIN, MIR4289,
VSIR, TBC1D15, PAX6, BSG, BBIP1, HLA-DPB2, ENSG00000205794, LINC01970, TPCN1, ARPC3, ENSG00000255226, RALY, AC092067.1, AC110769.2, AC126773.6, ALDH1A2, TAF1C, UBE2M, COX5A, GALNT7, CDC123, METTL4, ENSG00000267278, DRC3, VPS13C,
IGHMBP2, GADD45G, AREL1, MRPL42, RAB33B, DMKN, ENSG00000260927, HLA-A, ENSG00000269921, ZNF646, ABHD11, LOC93429, TAF10, FAM222B, RBM27, ENSG00000235371, SP2, CHD8, TBCC, EEF2, TOMM40L, SCAT2, G3BP1, RXFP4, FANK1-AS1,
DSTN, ENSG00000259380, CNTRL, EEA1, CIMIP6, HSP90AA1, ARMC1, EBAG9, AC022364.1, PHLDA1, INO80E, TMEM126A, PJA2, DCAF6, NARS1, MIR3189, LYRM7, RPUSD2, NDUFA11, KRT8, ELOC, HGS, PCDHGC4, GHRLOS, ACP1,
KYAT3, LENG1, LOC102606466, TPRG1, ISOC1, DACT3-AS1, AC127002.2, TRIM11, CEP68, NUDT5, NKILA, COX4I1, THBS3, STAG3L5P, TMA7, THNSL1, ENSG00000268975, ELMOD3, EED, KIAA1217, ALPK2, PER2, RASAL2, ARHGAP19-SLIT1, MIS18A,
SDHAP3, ITPR2, COTL1, TAF15, EPS15, ZBTB18, RPN2, PICALM, CCNC, SLC25A46, LOC105372705, CYP46A1, DLD, TEKT1, ETNK1-DT, DOK1, ZNF584, MFSD12, NDUFA7, ATXN7L3-AS1, U47924.2, LINC03015, IQGAP1, NUP107, PFKFB3-AS1,
ASB8, RGMB-AS1, ATP2B4, CALM2, C1orf74, AC002310.4, EFNA4, ZFR, SNHG29, ZNF213, TECR, ZNF678, ENSG00000283263, WHAMM, PPIF, TUBB4B, NFKB2, CACUL1, XG, VSIG10, CDS2, TSPYL5, AC015795.1, STAG2, VPS13D,
CDC37, AC023137.1, TMEM232, PLK3, RC3H2, NR4A3, P4HA1, HIBADH, POLR3G, SPATA17, ASB9, PITPNA, GTF3C1, GGCT, SAT1-DT, FAM120B, DFFB, PDK3, CAPS2, GFI1B, LINC00620, KIF3B, ZNF252P, CLN5, RN7SL198P,
ENSG00000186854, PPIEL, RFESD, EPC1, NDUFAF1, AC017083.1, ZNF491, GATM, TIGD2, GPR180, MRPL2, MIR4519, KIRREL3, GEMIN4, NFKBIA, TOMM5, ESD, RPL26, FLVCR1-DT, FAM193A, FAM111B, MUC12-AS1, ZNF250, PADI2, BICDL1,
LRIG2, TCF12, PHF12, AC090409.1, DUSP3, GCDH, TIMP1, CIMAP1C, AL160408.4, PAK1, ROCK1, ENSG00000186301, MIR933, DYRK1B, MAP2K1, PAK3, RPLP0P12, PLOD2, ENSG00000256514, QRSL1, LINC00467, ECT2, GOLGA7B-DT, ESRRA, CENPP,
PIGBOS1, PIF1, CGRRF1, FST, CFLAR, ZNF512, ATP7A, VPS11, COA1, RNF138, HAGH, DCTPP1, ZYX, MSANTD3, ENSG00000275958, PSMG3-AS1, C15orf40, PARVG, TMEM161A, KRT19, CEP20, UGCG, AP001160.3, CFD, TMEM222,
RBM27-POU4F3, U2AF1L4, TVP23C, ASB6, USP30, SUPV3L1, IFT88, MIF, POU6F1, PGCKA1, CRHR1, ANKRD27, SH3D19, MRPL30, ZCCHC17, ZNF594-DT, ZNF282, TRMT2A, UBE2C, ENSG00000272195, SRRM1, ENSG00000268744, RAB3A, ACAP2, AC242426.2,
LPCAT3, PEX11A, PPP1R3F, HARS2, ABITRAM, KHDC4, SCO1, WDR45, STX4, MRM3, ENSG00000124224, NQO1, CLIC4, ALG14, AL449266.1, AC053503.5, KDM5A, IK, GATA3, ENSG00000249069, LSM6, MORF4L1, ZNF251, PLEKHG4, AC069213.1,
SP1, TMEM120A, ZNF543, FAM107B, DUSP23, CCSER2, RMC1, PCED1B, OCEL1, SS18L2, AC073050.1, GFM2, SNAPC1, PMS2P3, RXYLT1, DLG2, NUDCD1, EFCAB14, MORF4L2, DHX38, LRFN4, ENSG00000276496, SS18L1, CHDH, INPP5K,
DDX47, ZNF692, RAPGEFL1, SEM1, ENSG00000253330, MTERF2, TGM2, MORN2, RAD9A, SNU13, GSK3A, TRIM38, IBA57-DT, KRABD2, ENSG00000253395, FTO, AC009163.7, TNK2, TNFSF9, C5orf47, HNRNPA3, APLP2, MEPCE, H2AC20, MAN1A1,
PM20D2, CASP8AP2, LYST, CALR, CMTR2, DFFA, RPSAP65, ATAD3C, BTBD1, ENSG00000260213, PRKACA, CFAP68, SLCO4C1, BCL10, RAB40C, GGA1, TACO1, ASB16-AS1, OSBPL5, COX7A2L, METTL18, SLPI, UBE2V1, POP5, SKAP2,
PRDM10, C1QBP, PMS2, TRIM47, POLR2B, SCAMP1, AL583722.2, BTN3A3, LOC100128770, TM4SF4, AP1S2, MIEF2, ZNF189, FASTKD5, OSER1-DT, TGDS, ENSG00000272259, LINC02098, FIP1L1, DLGAP4, MARK2, TTC39A, BUB1B, CHKB-DT, SIK3,
MYO1E, CHMP4B, AC010542.2, LACTB2, DOHH, FUCA1, METTL3, ZNF335, COA4, NACC1, URB2, RHOB, MIR1538, ZNF407, GLB1L, ENSG00000267282, MPST, MRPL40, HLA-B
